X-linked spinocerebellar ataxia 1
Xenopus tropicalis, Alliance of Genome Resources disease annotations

An X-linked cerebellar ataxia characterized by hypotonia at birth, delayed motor development, gait ataxia, difficulty standing, dysarthria, and slow eye movements that has material basis in hemizygous mutation in the ATP2B3 gene on chromosome Xq28.

Identifier: DOID:0111829
Synonyms: ATP2B3-RELATED DISORDER; Olivopontocerebellar Atrophy, X-Linked; OPCAX; OPCA, X-Linked; SCAX1; X-linked progressive cerebellar ataxia
Parent terms: is a X-linked recessive disease; is a X-linked cerebellar ataxia; is a olivopontocerebellar atrophy; is a Spinocerebellar Ataxias
Evidence codes: IEA electronic annotation

Associated genes (1):
- atp2b3 (ATPase, Ca++ transporting, plasma membrane 3): implicated via orthology, IEA based on ATP2B3 (Hsa)
